GMP metabolic process
Caenorhabditis elegans, Gene Ontology annotations

The chemical reactions and pathways involving GMP, guanosine monophosphate.

Identifier: GO:0046037
Synonyms: GMP metabolism
Parent terms: is a purine ribonucleotide metabolic process; is a purine ribonucleoside monophosphate metabolic process
Child terms with annotated genes: GMP biosynthetic process (3)
Aspect: biological process
Evidence codes: IEA electronic annotation

Genes annotated directly: involved in, IEA (4):
dlg-1, gmps-1, guk-1, magi-1

Further genes annotated to more specific terms (2):
hprt-1, T22D1.3
